Organism: Arabidopsis thaliana
Source: Plant Cistrome DAP-seq (O'Malley et al. 2016) (part 1 of 2)
Assay: DAP-seq on PCR-amplified, unmethylated leaf genomic DNA
Peaks: 14852
Target rule: peak summit from 1,000 bp upstream to 200 bp downstream of the gene start

Genes with a peak near their start (5368):
3BETAHSD/D1, 3xHMG-box1, A/N-InvB, AAC1, AAC2, AAE11, AAE16, AAE18, AAP7, AARE, AATP1, ABA4, ABCB12, ABCB6, ABCC11, ABCC2, ABCC3, ABCC4, ABCC5, ABCE1, ABCF2, ABCG1, ABCG14, ABCG18, ABCG21,
ABCG22, ABCG25, ABCG33, ABCG42, ABCG9, ABCI14, ABI1, ABI2, ABI3, ABO5, ACA1, ACA10, ACA2, ACA7, ACBP1, ACBP2, ACD2, ACD6, ACHT4, ACHT5, ACI1, ACL, ACLB-2, ACO1, ACO2,
ACR4, ACR8, ACS, ACS11, ACS2, ACS7, ACT1, ACT9, ACX5, ADCL, ADF5, ADK2, ADNT1, ADR1-L2, ADS1, AG, AGC2-1, AGD13, AGD6, AGD8, AGD9, AGF2, AGL103, AGL13, AGL15,
AGL18, AGL21, AGL24, AGL28, AGL41, AGL46, AGL56, AGL6, AGL61, AGL62, AGL65, AGL71, AGL86, AGL92, AGO10, AGO3, AGP10, AGP2, AGP24, AGP26, AGP27, AGP31, AGP9, AHG1, AHP2,
AHP3, AIL6, AIL7, AILP1, AIR3, AIR9, AIRP1, AIRP2, AKINBETA1, AKR4C8, AL7, ALAAT2, ALDH2B4, ALDH3H1, ALE1, ALIS1, ALL1, ALMT6, ALMT9, ALP, AMSH2, AMY2, AMY3, ANAC087, ANL2,
ANN6, ANNAT3, ANNAT7, ANX2, AO, AO1, AO4, AOC2, AOX2, AP2, APC2, APC8, APG3, APK3, APL4, APO1, APO4, APR2, APRL6, APS2, APS3, APT5, AQI, AR192, ARA4,
ARABIDILLO-2, ARAC9, ARASP, ARC3, ARCK1, ARD1, ARD3, AREB3, ARF1, ARF11, ARF17, ARF19, ARF23, ARF3, ARF4, ARF9, ARFA1F, ARI10, ARI15, ARIA, ARK3, ARL2, ARLA1C, ARLA1D, ARO1,
ARR15, ARR3, ARR7, ARV1, AS1, ASA1, ASD2, ASE1, ASG1, ASG5, ASP1, ASY3, AT-HSFA7B, AT-HSFB2B, At17.1, AT1G01390, AT1G01500, AT1G01830, AT1G01840, AT1G02020, AT1G02070, AT1G02074, AT1G02150, AT1G02260, AT1G02290,
AT1G02300, AT1G02380, AT1G02391, AT1G02575, AT1G02610, AT1G02620, AT1G02710, AT1G03040, AT1G03220, AT1G03320, AT1G03365, AT1G03370, AT1G03440, AT1G03560, AT1G03590, AT1G03620, AT1G03720, AT1G03730, AT1G03743, AT1G03746, AT1G04000, AT1G04090, AT1G04200, AT1G04330, AT1G04380,
AT1G04430, AT1G04500, AT1G04501, AT1G04555, AT1G04660, AT1G04684, AT1G04990, AT1G05280, AT1G05550, AT1G05577, AT1G05675, AT1G05740, AT1G05910, AT1G05950, AT1G06020, AT1G06050, AT1G06060, AT1G06137, AT1G06149, AT1G06170, AT1G06210, AT1G06360, AT1G06440, AT1G06450, AT1G06475,
AT1G06500, AT1G06510, AT1G06590, AT1G06610, AT1G06620, AT1G06710, AT1G06810, AT1G06840, AT1G06890, AT1G06900, AT1G06925, AT1G07030, AT1G07120, AT1G07200, AT1G07210, AT1G07280, AT1G07300, AT1G07380, AT1G07473, AT1G07476, AT1G07480, AT1G07520, AT1G07650, AT1G07680, AT1G07690,
AT1G07700, AT1G07710, AT1G07850, AT1G08032, AT1G08035, AT1G08050, AT1G08160, AT1G08165, AT1G08315, AT1G08670, AT1G08760, AT1G08890, AT1G08910, AT1G08940, AT1G09040, AT1G09250, AT1G09300, AT1G09320, AT1G09400, AT1G09410, AT1G09460, AT1G09500, AT1G09550, AT1G09575, AT1G09640,
AT1G09645, AT1G09660, AT1G09800, AT1G09812, AT1G09880, AT1G09980, AT1G10020, AT1G10120, AT1G10590, AT1G10610, AT1G10750, AT1G10800, AT1G10810, AT1G11040, AT1G11050, AT1G11112, AT1G11120, AT1G11170, AT1G11175, AT1G11185, AT1G11370, AT1G11380, AT1G11470, AT1G11660, AT1G11730,
AT1G11820, AT1G11940, AT1G11950, AT1G11960, AT1G11970, AT1G11990, AT1G12050, AT1G12190, AT1G12310, AT1G12320, AT1G12380, AT1G12423, AT1G12440, AT1G12450, AT1G12451, AT1G12460, AT1G12490, AT1G12540, AT1G12760, AT1G12800, AT1G12805, AT1G12810, AT1G13000, AT1G13010, AT1G13040,
AT1G13195, AT1G13200, AT1G13230, AT1G13310, AT1G13360, AT1G13380, AT1G13390, AT1G13480, AT1G13485, AT1G13510, AT1G13570, AT1G13605, AT1G13607, AT1G13608, AT1G13670, AT1G13830, AT1G13920, AT1G13930, AT1G13940, AT1G14040, AT1G14060, AT1G14070, AT1G14180, AT1G14455, AT1G14460,
AT1G14480, AT1G14518, AT1G14590, AT1G14686, AT1G14688, AT1G14710, AT1G14730, AT1G14755, AT1G14770, AT1G14820, AT1G14910, AT1G15060, AT1G15090, AT1G15160, AT1G15240, AT1G15330, AT1G15350, AT1G15370, AT1G15420, AT1G15430, AT1G15450, AT1G15640, AT1G15670, AT1G15730, AT1G15740,
AT1G15757, AT1G15760, AT1G15970, AT1G16022, AT1G16025, AT1G16080, AT1G16230, AT1G16310, AT1G16500, AT1G16515, AT1G16520, AT1G16630, AT1G16635, AT1G16650, AT1G16680, AT1G16760, AT1G16870, AT1G17300, AT1G17340, AT1G17360, AT1G17600, AT1G17610, AT1G17744, AT1G18070, AT1G18210,
AT1G18290, AT1G18460, AT1G18610, AT1G18720, AT1G18740, AT1G18745, AT1G18770, AT1G18773, AT1G18871, AT1G19000, AT1G19010, AT1G19160, AT1G19170, AT1G19320, AT1G19330, AT1G19340, AT1G19370, AT1G19430, AT1G19600, AT1G19880, AT1G19930, AT1G20015, AT1G20150, AT1G20360, AT1G20380,
AT1G20500, AT1G20530, AT1G20550, AT1G20640, AT1G20670, AT1G20680, AT1G20735, AT1G20800, AT1G20810, AT1G20823, AT1G20910, AT1G21090, AT1G21140, AT1G21200, AT1G21326, AT1G21327, AT1G21400, AT1G21500, AT1G21520, AT1G21530, AT1G21660, AT1G21740, AT1G21800, AT1G21810, AT1G21835,
AT1G22110, AT1G22170, AT1G22230, AT1G22420, AT1G22440, AT1G22600, AT1G22700, AT1G22810, AT1G22830, AT1G22890, AT1G22980, AT1G23000, AT1G23030, AT1G23074, AT1G23130, AT1G23149, AT1G23150, AT1G23180, AT1G23201, AT1G23205, AT1G23270, AT1G23330, AT1G23440, AT1G23460, AT1G23910,
AT1G23940, AT1G24010, AT1G24130, AT1G24210, AT1G24256, AT1G24267, AT1G24320, AT1G24330, AT1G24388, AT1G24420, AT1G24575, AT1G24620, AT1G24650, AT1G25230, AT1G25320, AT1G25400, AT1G25472, AT1G25500, AT1G25570, AT1G26180, AT1G26235, AT1G26380, AT1G26450, AT1G26470, AT1G26550,
AT1G26590, AT1G26610, AT1G26680, AT1G26761, AT1G26790, AT1G26930, AT1G26940, AT1G27160, AT1G27170, AT1G27190, AT1G27200, AT1G27250, AT1G27290, AT1G27330, AT1G27385, AT1G27420, AT1G27595, AT1G27752, AT1G27900, AT1G28007, AT1G28030, AT1G28040, AT1G28080, AT1G28090, AT1G28100,
AT1G28160, AT1G28190, AT1G28305, AT1G28395, AT1G28570, AT1G28710, AT1G28730, AT1G28740, AT1G28750, AT1G28760, AT1G28800, AT1G28810, AT1G28930, AT1G28940, AT1G28950, AT1G29160, AT1G29240, AT1G29290, AT1G29370, AT1G29380, AT1G29560, AT1G29670, AT1G29730, AT1G29785, AT1G29790,
AT1G29810, AT1G29820, AT1G29850, AT1G29950, AT1G29951, AT1G29952, AT1G30016, AT1G30020, AT1G30250, AT1G30280, AT1G30470, AT1G30550, AT1G30600, AT1G30780, AT1G31175, AT1G31250, AT1G31310, AT1G31319, AT1G31370, AT1G31440, AT1G31485, AT1G31690, AT1G31720, AT1G31772, AT1G31940,
AT1G32090, AT1G32290, AT1G32470, AT1G32600, AT1G32670, AT1G32860, AT1G32928, AT1G33170, AT1G33250, AT1G33475, AT1G33480, AT1G33760, AT1G33830, AT1G33860, AT1G33900, AT1G33910, AT1G33950, AT1G34030, AT1G34047, AT1G34050, AT1G34160, AT1G34320, AT1G34419, AT1G34420, AT1G34480,
AT1G35150, AT1G35350, AT1G35375, AT1G35516, AT1G35560, AT1G35780, AT1G36070, AT1G36095, AT1G36622, AT1G36920, AT1G36925, AT1G36942, AT1G36970, AT1G42980, AT1G43010, AT1G43145, AT1G43680, AT1G43910, AT1G44020, AT1G44120, AT1G44542, AT1G44608, AT1G44674, AT1G45010, AT1G45160,
AT1G45165, AT1G45180, AT1G45332, AT1G45403, AT1G46840, AT1G47271, AT1G47317, AT1G47340, AT1G47370, AT1G47395, AT1G47497, AT1G47570, AT1G47670, AT1G47680, AT1G47810, AT1G48200, AT1G48210, AT1G48220, AT1G48390, AT1G48590, AT1G48610, AT1G48730, AT1G48840, AT1G49032, AT1G49050,
AT1G49220, AT1G49230, AT1G49310, AT1G49390, AT1G49470, AT1G49475, AT1G49560, AT1G49990, AT1G50020, AT1G50100, AT1G50110, AT1G50220, AT1G50325, AT1G50380, AT1G50570, AT1G50603, AT1G50660, AT1G50730, AT1G50750, AT1G50820, AT1G50830, AT1G50950, AT1G50980, AT1G51130, AT1G51200,
AT1G51300, AT1G51340, AT1G51355, AT1G51400, AT1G51480, AT1G51520, AT1G51530, AT1G51538, AT1G51610, AT1G51645, AT1G51770, AT1G51805, AT1G51970, AT1G52140, AT1G52315, AT1G52320, AT1G52342, AT1G52490, AT1G52565, AT1G52695, AT1G52700, AT1G52750, AT1G52820, AT1G53010, AT1G53030,
AT1G53035, AT1G53050, AT1G53060, AT1G53070, AT1G53163, AT1G53366, AT1G53370, AT1G53430, AT1G53440, AT1G53625, AT1G53633, AT1G53980, AT1G54095, AT1G54240, AT1G54310, AT1G54440, AT1G54450, AT1G54460, AT1G54790, AT1G54820, AT1G54950, AT1G54980, AT1G55070, AT1G55160, AT1G55170,
AT1G55200, AT1G55210, AT1G55265, AT1G55270, AT1G55360, AT1G55525, AT1G55546, AT1G55550, AT1G55590, AT1G55680, AT1G55690, AT1G55800, AT1G55840, AT1G55950, AT1G56080, AT1G56085, AT1G56210, AT1G56320, AT1G56400, AT1G56418, AT1G57610, AT1G57790, AT1G57850, AT1G58007, AT1G58060,
AT1G58070, AT1G58242, AT1G58400, AT1G58590, AT1G58602, AT1G59453, AT1G59550, AT1G59630, AT1G59725, AT1G60000, AT1G60060, AT1G60160, AT1G60230, AT1G60640, AT1G61065, AT1G61080, AT1G61090, AT1G61105, AT1G61170, AT1G61180, AT1G61190, AT1G61230, AT1G61240, AT1G61350, AT1G61370,
AT1G61500, AT1G61550, AT1G61600, AT1G61660, AT1G61750, AT1G61760, AT1G61840, AT1G61890, AT1G61920, AT1G62030, AT1G62045, AT1G62050, AT1G62181, AT1G62250, AT1G62270, AT1G62305, AT1G62310, AT1G62350, AT1G62500, AT1G62840, AT1G62850, AT1G62870, AT1G63070, AT1G63105, AT1G63220,
AT1G63295, AT1G63300, AT1G63410, AT1G63430, AT1G63470, AT1G63510, AT1G63520, AT1G63580, AT1G63590, AT1G63720, AT1G63730, AT1G63820, AT1G63830, AT1G63855, AT1G63860, AT1G63960, AT1G64050, AT1G64150, AT1G64180, AT1G64195, AT1G64235, AT1G64290, AT1G64295, AT1G64355, AT1G64360,
AT1G64563, AT1G64610, AT1G64700, AT1G64760, AT1G64850, AT1G64920, AT1G65010, AT1G65032, AT1G65150, AT1G65160, AT1G65342, AT1G65481, AT1G65483, AT1G65570, AT1G65690, AT1G65710, AT1G65780, AT1G65810, AT1G66020, AT1G66173, AT1G66490, AT1G66500, AT1G66610, AT1G66720, AT1G66760,
AT1G67000, AT1G67120, AT1G67150, AT1G67310, AT1G67325, AT1G67330, AT1G67340, AT1G67420, AT1G67590, AT1G67600, AT1G67623, AT1G67640, AT1G67650, AT1G67660, AT1G67720, AT1G67790, AT1G67800, AT1G67860, AT1G67880, AT1G68070, AT1G68160, AT1G68238, AT1G68330, AT1G68340, AT1G68350,
AT1G68360, AT1G68390, AT1G68400, AT1G68430, AT1G68470, AT1G68568, AT1G68570, AT1G68585, AT1G68730, AT1G68862, AT1G68935, AT1G68940, AT1G68945, AT1G69170, AT1G69250, AT1G69252, AT1G69290, AT1G69360, AT1G69420, AT1G69485, AT1G69570, AT1G69572, AT1G69580, AT1G69680, AT1G69790,
AT1G69818, AT1G69825, AT1G69910, AT1G69990, AT1G70030, AT1G70040, AT1G70110, AT1G70120, AT1G70130, AT1G70185, AT1G70250, AT1G70270, AT1G70280, AT1G70340, AT1G70390, AT1G70430, AT1G70470, AT1G70505, AT1G70581, AT1G70630, AT1G70770, AT1G70780, AT1G70782, AT1G70790, AT1G70810,
AT1G70944, AT1G70950, AT1G70960, AT1G70985, AT1G70990, AT1G71110, AT1G71360, AT1G71420, AT1G71430, AT1G71480, AT1G71690, AT1G71695, AT1G71828, AT1G71870, AT1G72010, AT1G72140, AT1G72175, AT1G72180, AT1G72210, AT1G72230, AT1G72416, AT1G72490, AT1G72720, AT1G72760, AT1G72790,
AT1G72840, AT1G72880, AT1G72920, AT1G72950, AT1G72960, AT1G73066, AT1G73180, AT1G73325, AT1G73380, AT1G73390, AT1G73440, AT1G73660, AT1G73760, AT1G73770, AT1G73875, AT1G73900, AT1G73950, AT1G74010, AT1G74150, AT1G74440, AT1G74545, AT1G74570, AT1G74580, AT1G74680, AT1G74790,
AT1G75060, AT1G75070, AT1G75090, AT1G75260, AT1G75295, AT1G75620, AT1G75710, AT1G75760, AT1G75800, AT1G75890, AT1G76110, AT1G76120, AT1G76140, AT1G76190, AT1G76250, AT1G76290, AT1G76360, AT1G76405, AT1G76460, AT1G76550, AT1G76580, AT1G76620, AT1G76660, AT1G76700, AT1G76800,
AT1G76810, AT1G76820, AT1G76910, AT1G76954, AT1G76965, AT1G76994, AT1G77020, AT1G77040, AT1G77060, AT1G77145, AT1G77220, AT1G77290, AT1G77310, AT1G77400, AT1G77405, AT1G77460, AT1G77480, AT1G77500, AT1G77580, AT1G77600, AT1G77655, AT1G77680, AT1G77700, AT1G77750, AT1G77830,
AT1G77840, AT1G77880, AT1G77885, AT1G77890, AT1G77940, AT1G78010, AT1G78030, AT1G78110, AT1G78250, AT1G78500, AT1G78520, AT1G78810, AT1G78820, AT1G78860, AT1G78865, AT1G79480, AT1G79520, AT1G79620, AT1G79780, AT1G80133, AT1G80140, AT1G80220, AT1G80450, AT1G80510, AT1G80530,
AT1G80620, AT1G80630, AT1G80640, AT1G80690, AT1G80700, AT1G80810, AT1G80831, AT1G80870, AT1G80930, AT1G80940, AT2G01023, AT2G01210, AT2G01220, AT2G01275, AT2G01370, AT2G01410, AT2G01580, AT2G01710, AT2G01780, AT2G01820, AT2G01913, AT2G01970, AT2G01990, AT2G02026, AT2G02030,
AT2G02400, AT2G02520, AT2G02880, AT2G03180, AT2G03250, AT2G03260, AT2G03270, AT2G03410, AT2G03500, AT2G03560, AT2G03580, AT2G03610, AT2G03630, AT2G03740, AT2G03770, AT2G03780, AT2G03810, AT2G03822, AT2G03933, AT2G03955, AT2G04050, AT2G04070, AT2G04305, AT2G04495, AT2G04675,
AT2G04900, AT2G05270, AT2G05294, AT2G05420, AT2G05500, AT2G05510, AT2G05632, AT2G05645, AT2G05760, AT2G05786, AT2G05790, AT2G05810, AT2G05920, AT2G06020, AT2G06420, AT2G06562, AT2G07170, AT2G07190, AT2G07687, AT2G08986, AT2G10537, AT2G10940, AT2G10965, AT2G11620, AT2G12405,
AT2G13463, AT2G13630, AT2G13900, AT2G14070, AT2G14270, AT2G14810, AT2G14830, AT2G14835, AT2G15170, AT2G15240, AT2G15270, AT2G15320, AT2G15440, AT2G15590, AT2G15730, AT2G15900, AT2G15980, AT2G16005, AT2G16018, AT2G16019, AT2G16020, AT2G16200, AT2G16230, AT2G16240, AT2G16245,
AT2G16250, AT2G16360, AT2G16405, AT2G16750, AT2G16880, AT2G16881, AT2G16980, AT2G17036, AT2G17110, AT2G17305, AT2G17320, AT2G17540, AT2G17556, AT2G17650, AT2G17760, AT2G17860, AT2G17880, AT2G17960, AT2G18140, AT2G18180, AT2G18193, AT2G18480, AT2G18570, AT2G18590, AT2G18600,
AT2G18630, AT2G18750, AT2G18780, AT2G18910, AT2G18920, AT2G18930, AT2G19010, AT2G19210, AT2G19350, AT2G19360, AT2G19420, AT2G19440, AT2G19540, AT2G19572, AT2G19582, AT2G19650, AT2G19660, AT2G19700, AT2G19710, AT2G19796, AT2G19850, AT2G20060, AT2G20100, AT2G20142, AT2G20170,
AT2G20320, AT2G20450, AT2G20463, AT2G20550, AT2G20690, AT2G20721, AT2G20722, AT2G20723, AT2G20805, AT2G21080, AT2G21100, AT2G21210, AT2G21300, AT2G21550, AT2G21640, AT2G21670, AT2G21680, AT2G22160, AT2G22180, AT2G22270, AT2G22345, AT2G22460, AT2G22482, AT2G22520, AT2G22600,
AT2G22660, AT2G22730, AT2G22900, AT2G22941, AT2G23142, AT2G23160, AT2G23360, AT2G23440, AT2G23450, AT2G23520, AT2G23700, AT2G23780, AT2G23790, AT2G23900, AT2G23940, AT2G23945, AT2G23950, AT2G24020, AT2G24040, AT2G24140, AT2G24230, AT2G24440, AT2G24513, AT2G24545, AT2G24615,
AT2G24617, AT2G24700, AT2G24755, AT2G25070, AT2G25130, AT2G25220, AT2G25430, AT2G25460, AT2G25480, AT2G25590, AT2G25690, AT2G25790, AT2G25920, AT2G25950, AT2G26030, AT2G26050, AT2G26160, AT2G26190, AT2G26230, AT2G26267, AT2G26270, AT2G26380, AT2G26390, AT2G26440, AT2G26600,
AT2G26695, AT2G26730, AT2G26860, AT2G26882, AT2G27060, AT2G27090, AT2G27130, AT2G27140, AT2G27160, AT2G27402, AT2G27500, AT2G27505, AT2G27560, AT2G27650, AT2G27680, AT2G27700, AT2G27710, AT2G27730, AT2G27740, AT2G28085, AT2G28140, AT2G28270, AT2G28310, AT2G28320, AT2G28410,
AT2G28480, AT2G28590, AT2G28810, AT2G28870, AT2G29065, AT2G29250, AT2G29260, AT2G29320, AT2G29810, AT2G29995, AT2G30050, AT2G30115, AT2G30160, AT2G30220, AT2G30320, AT2G30350, AT2G30362, AT2G30450, AT2G30460, AT2G30540, AT2G30620, AT2G30650, AT2G30700, AT2G30940, AT2G30960,
AT2G31005, AT2G31010, AT2G31050, AT2G31210, AT2G31218, AT2G31335, AT2G31345, AT2G31370, AT2G31390, AT2G31480, AT2G31490, AT2G31800, AT2G31810, AT2G31820, AT2G31940, AT2G32000, AT2G32110, AT2G32200, AT2G32210, AT2G32240, AT2G32280, AT2G32310, AT2G32340, AT2G32470, AT2G32487,
AT2G32520, AT2G32710, AT2G32785, AT2G32788, AT2G32820, AT2G32850, AT2G33170, AT2G33320, AT2G33400, AT2G33435, AT2G33830, AT2G33840, AT2G33845, AT2G34000, AT2G34080, AT2G34123, AT2G34140, AT2G34150, AT2G34186, AT2G34190, AT2G34200, AT2G34240, AT2G34290, AT2G34340, AT2G34400,
AT2G34585, AT2G34670, AT2G34730, AT2G34890, AT2G34950, AT2G35155, AT2G35170, AT2G35215, AT2G35360, AT2G35540, AT2G35580, AT2G35585, AT2G35680, AT2G35733, AT2G35736, AT2G35820, AT2G35880, AT2G36340, AT2G36410, AT2G36500, AT2G36520, AT2G36570, AT2G36632, AT2G36650, AT2G36695,
AT2G36710, AT2G36916, AT2G36920, AT2G36940, AT2G36950, AT2G37030, AT2G37100, AT2G37150, AT2G37160, AT2G37200, AT2G37220, AT2G37420, AT2G37435, AT2G37440, AT2G37600, AT2G37700, AT2G37910, AT2G38090, AT2G38150, AT2G38180, AT2G38240, AT2G38370, AT2G38410, AT2G38420, AT2G38550,
AT2G38610, AT2G38820, AT2G38830, AT2G38920, AT2G38970, AT2G38995, AT2G39240, AT2G39410, AT2G39445, AT2G39790, AT2G39795, AT2G39805, AT2G39851, AT2G39860, AT2G40004, AT2G40081, AT2G40110, AT2G40116, AT2G40120, AT2G40200, AT2G40230, AT2G40233, AT2G40390, AT2G40400, AT2G40480,
AT2G40520, AT2G40530, AT2G40650, AT2G40802, AT2G40815, AT2G40820, AT2G40910, AT2G41060, AT2G41170, AT2G41250, AT2G41330, AT2G41550, AT2G41800, AT2G41835, AT2G41905, AT2G41980, AT2G42030, AT2G42040, AT2G42080, AT2G42170, AT2G42360, AT2G42730, AT2G42835, AT2G42920, AT2G42970,
AT2G42975, AT2G43120, AT2G43160, AT2G43340, AT2G43440, AT2G43760, AT2G43795, AT2G43945, AT2G43990, AT2G44000, AT2G44040, AT2G44120, AT2G44210, AT2G44360, AT2G44581, AT2G44600, AT2G44670, AT2G44798, AT2G44800, AT2G44860, AT2G44870, AT2G45300, AT2G45340, AT2G45360, AT2G45434,
AT2G45460, AT2G45540, AT2G45590, AT2G45750, AT2G45820, AT2G45850, AT2G46100, AT2G46200, AT2G46308, AT2G46380, AT2G46550, AT2G46567, AT2G46580, AT2G46600, AT2G46630, AT2G46670, AT2G46810, AT2G46890, AT2G46900, AT2G47250, AT2G47390, AT2G47500, AT2G47570, AT2G47780, AT2G47790,
AT2G47960, AT2G48020, AT2G48030, AT2G48060, AT3G01060, AT3G01185, AT3G01270, AT3G01310, AT3G01325, AT3G01450, AT3G01490, AT3G01660, AT3G01710, AT3G01750, AT3G01810, AT3G01890, AT3G01960, AT3G02070, AT3G02120, AT3G02220, AT3G02290, AT3G02370, AT3G02400, AT3G02715, AT3G02760,
AT3G02770, AT3G02910, AT3G03000, AT3G03150, AT3G03240, AT3G03270, AT3G03350, AT3G03440, AT3G03550, AT3G03570, AT3G03726, AT3G03770, AT3G03790, AT3G03828, AT3G03880, AT3G03940, AT3G04000, AT3G04040, AT3G04050, AT3G04300, AT3G04545, AT3G04550, AT3G04590, AT3G04600, AT3G04732,
AT3G04855, AT3G04960, AT3G05050, AT3G05180, AT3G05190, AT3G05320, AT3G05327, AT3G05390, AT3G05540, AT3G05545, AT3G05570, AT3G05600, AT3G05602, AT3G05725, AT3G05770, AT3G05900, AT3G05910, AT3G05936, AT3G05940, AT3G06090, AT3G06125, AT3G06142, AT3G06145, AT3G06150, AT3G06210,
AT3G06330, AT3G06340, AT3G06435, AT3G06455, AT3G06545, AT3G06590, AT3G06620, AT3G06778, AT3G06840, AT3G07090, AT3G07115, AT3G07120, AT3G07250, AT3G07290, AT3G07310, AT3G07320, AT3G07540, AT3G07568, AT3G07690, AT3G07710, AT3G07720, AT3G07810, AT3G07890, AT3G07930, AT3G08030,
AT3G08570, AT3G08600, AT3G08610, AT3G08620, AT3G08650, AT3G08660, AT3G09010, AT3G09040, AT3G09050, AT3G09160, AT3G09505, AT3G09540, AT3G09550, AT3G09800, AT3G09970, AT3G09980, AT3G10015, AT3G10180, AT3G10190, AT3G10330, AT3G10415, AT3G10526, AT3G10580, AT3G10585, AT3G10590,
AT3G10760, AT3G10880, AT3G10930, AT3G11180, AT3G11210, AT3G11230, AT3G11402, AT3G11600, AT3G11680, AT3G11740, AT3G11760, AT3G11773, AT3G11860, AT3G11880, AT3G11930, AT3G12030, AT3G12210, AT3G12470, AT3G12730, AT3G12760, AT3G12915, AT3G12950, AT3G13000, AT3G13020, AT3G13061,
AT3G13062, AT3G13180, AT3G13277, AT3G13310, AT3G13430, AT3G13480, AT3G13510, AT3G13525, AT3G13594, AT3G13630, AT3G13650, AT3G13680, AT3G13770, AT3G13820, AT3G13898, AT3G13900, AT3G13910, AT3G13930, AT3G13980, AT3G13990, AT3G14075, AT3G14170, AT3G14172, AT3G14260, AT3G14360,
AT3G14410, AT3G14730, AT3G14780, AT3G14860, AT3G14870, AT3G14880, AT3G15260, AT3G15300, AT3G15351, AT3G15356, AT3G15359, AT3G15380, AT3G15395, AT3G15420, AT3G15530, AT3G15585, AT3G15740, AT3G15800, AT3G15870, AT3G16020, AT3G16070, AT3G16180, AT3G16230, AT3G16280, AT3G16330,
AT3G16350, AT3G16560, AT3G16712, AT3G16800, AT3G16880, AT3G16940, AT3G16970, AT3G17120, AT3G17155, AT3G17190, AT3G17250, AT3G17261, AT3G17270, AT3G17340, AT3G17490, AT3G17500, AT3G17550, AT3G17560, AT3G17580, AT3G17680, AT3G17740, AT3G17750, AT3G17800, AT3G17920, AT3G17940,
AT3G17950, AT3G18020, AT3G18470, AT3G18600, AT3G18640, AT3G18773, AT3G18900, AT3G18940, AT3G18950, AT3G19030, AT3G19035, AT3G19070, AT3G19085, AT3G19100, AT3G19320, AT3G19330, AT3G19440, AT3G19460, AT3G19790, AT3G19800, AT3G20155, AT3G20200, AT3G20365, AT3G20370, AT3G20380,
AT3G20490, AT3G20730, AT3G20898, AT3G20966, AT3G21080, AT3G21338, AT3G21390, AT3G21410, AT3G21610, AT3G21650, AT3G21710, AT3G21770, AT3G21810, AT3G22020, AT3G22022, AT3G22070, AT3G22100, AT3G22104, AT3G22142, AT3G22150, AT3G22260, AT3G22270, AT3G22275, AT3G22520, AT3G22530,
AT3G22600, AT3G22620, AT3G22670, AT3G22720, AT3G22723, AT3G22850, AT3G22870, AT3G22940, AT3G22968, AT3G22970, AT3G23060, AT3G23160, AT3G23190, AT3G23200, AT3G23420, AT3G23605, AT3G23680, AT3G23685, AT3G23910, AT3G23955, AT3G23960, AT3G24040, AT3G24110, AT3G24210, AT3G24250,
AT3G24420, AT3G24517, AT3G24518, AT3G24535, AT3G24700, AT3G25030, AT3G25120, AT3G25130, AT3G25190, AT3G25210, AT3G25233, AT3G25240, AT3G25490, AT3G25580, AT3G25597, AT3G25610, AT3G25660, AT3G25670, AT3G25700, AT3G25727, AT3G25750, AT3G25790, AT3G26080, AT3G26430, AT3G26440,
AT3G26450, AT3G26511, AT3G26750, AT3G26760, AT3G26890, AT3G26934, AT3G26935, AT3G27025, AT3G27027, AT3G27040, AT3G27150, AT3G27230, AT3G27329, AT3G27330, AT3G27340, AT3G27390, AT3G27400, AT3G27555, AT3G27590, AT3G27700, AT3G27809, AT3G27835, AT3G28155, AT3G28216, AT3G28220,
AT3G28310, AT3G28330, AT3G28540, AT3G28550, AT3G28580, AT3G28610, AT3G28620, AT3G28820, AT3G28870, AT3G28925, AT3G28958, AT3G29034, AT3G29050, AT3G29130, AT3G29255, AT3G29280, AT3G29431, AT3G29633, AT3G29760, AT3G29797, AT3G29830, AT3G30220, AT3G30280, AT3G30345, AT3G30391,
AT3G32036, AT3G32160, AT3G32180, AT3G33528, AT3G33530, AT3G41761, AT3G41979, AT3G42130, AT3G42728, AT3G42830, AT3G42850, AT3G43220, AT3G43402, AT3G43490, AT3G43610, AT3G43750, AT3G43833, AT3G43900, AT3G43960, AT3G44070, AT3G44090, AT3G44171, AT3G44220, AT3G44280, AT3G44440,
AT3G44716, AT3G44800, AT3G44810, AT3G44820, AT3G44830, AT3G44955, AT3G44960, AT3G44970, AT3G45160, AT3G45210, AT3G45230, AT3G45248, AT3G45252, AT3G45275, AT3G45390, AT3G45400, AT3G45420, AT3G45430, AT3G45460, AT3G45555, AT3G45630, AT3G45810, AT3G46110, AT3G46190, AT3G46220,
AT3G46240, AT3G46300, AT3G46430, AT3G46570, AT3G46690, AT3G46700, AT3G46720, AT3G46875, AT3G46880, AT3G46910, AT3G46990, AT3G47030, AT3G47050, AT3G47120, AT3G47130, AT3G47150, AT3G47210, AT3G47347, AT3G47348, AT3G47380, AT3G47400, AT3G47560, AT3G47570, AT3G47800, AT3G47980,
AT3G48060, AT3G48131, AT3G48208, AT3G48230, AT3G48275, AT3G48420, AT3G48440, AT3G48480, AT3G48550, AT3G48980, AT3G49115, AT3G49142, AT3G49150, AT3G49210, AT3G49450, AT3G49540, AT3G49650, AT3G49730, AT3G49740, AT3G49810, AT3G49820, AT3G49930, AT3G49950, AT3G49990, AT3G50020,
AT3G50030, AT3G50040, AT3G50050, AT3G50120, AT3G50190, AT3G50350, AT3G50380, AT3G50390, AT3G50505, AT3G50650, AT3G50665, AT3G50695, AT3G50710, AT3G50780, AT3G50808, AT3G50810, AT3G51070, AT3G51075, AT3G51210, AT3G51265, AT3G51290, AT3G51500, AT3G51620, AT3G51632, AT3G51670,
AT3G51710, AT3G51720, AT3G51750, AT3G51870, AT3G52230, AT3G52260, AT3G52480, AT3G52520, AT3G52580, AT3G52610, AT3G52748, AT3G52900, AT3G52920, AT3G52941, AT3G52950, AT3G53010, AT3G53070, AT3G53170, AT3G53190, AT3G53235, AT3G53380, AT3G53390, AT3G53560, AT3G53690, AT3G53850,
AT3G53950, AT3G54040, AT3G54080, AT3G54120, AT3G54150, AT3G54160, AT3G54270, AT3G54290, AT3G54390, AT3G54500, AT3G54510, AT3G54550, AT3G54680, AT3G54760, AT3G54780, AT3G54830, AT3G55080, AT3G55240, AT3G55430, AT3G55720, AT3G56230, AT3G56370, AT3G56390, AT3G56408, AT3G56430,
AT3G56480, AT3G56520, AT3G56540, AT3G56580, AT3G56720, AT3G56760, AT3G57120, AT3G57157, AT3G57160, AT3G57200, AT3G57370, AT3G57380, AT3G57400, AT3G57450, AT3G57460, AT3G57470, AT3G57640, AT3G57710, AT3G57720, AT3G57790, AT3G57830, AT3G57930, AT3G57940, AT3G57950, AT3G57965,
AT3G57990, AT3G58020, AT3G58030, AT3G58200, AT3G58210, AT3G58290, AT3G58310, AT3G58320, AT3G58370, AT3G58380, AT3G58440, AT3G58450, AT3G58600, AT3G58630, AT3G58720, AT3G58760, AT3G58770, AT3G58800, AT3G58880, AT3G58890, AT3G59020, AT3G59070, AT3G59150, AT3G59210, AT3G59230,
AT3G59240, AT3G59340, AT3G59350, AT3G59440, AT3G59460, AT3G59540, AT3G59580, AT3G59680, AT3G59730, AT3G59740, AT3G59750, AT3G59765, AT3G59926, AT3G59980, AT3G60075, AT3G60080, AT3G60320, AT3G60328, AT3G60450, AT3G60520, AT3G60560, AT3G60680, AT3G60980, AT3G61210, AT3G61310,
AT3G61390, AT3G61790, AT3G61820, AT3G61825, AT3G61920, AT3G61950, AT3G61962, AT3G62010, AT3G62040, AT3G62050, AT3G62270, AT3G62380, AT3G62422, AT3G62460, AT3G62790, AT3G62820, AT3G62930, AT3G62960, AT3G62970, AT3G63003, AT3G63006, AT3G63050, AT3G63070, AT3G63240, AT3G63340,
AT3G63450, AT3G66652, AT4G00130, AT4G00270, AT4G00305, AT4G00320, AT4G00530, AT4G00560, AT4G00872, AT4G00880, AT4G00893, AT4G00895, AT4G00910, AT4G00980, AT4G00985, AT4G01130, AT4G01260, AT4G01455, AT4G01460, AT4G01593, AT4G01671, AT4G01895, AT4G01960, AT4G02100, AT4G02180,
AT4G02200, AT4G02425, AT4G02480, AT4G02610, AT4G02620, AT4G02630, AT4G02660, AT4G02940, AT4G03010, AT4G03020, AT4G03285, AT4G03290, AT4G03566, AT4G03635, AT4G04180, AT4G04200, AT4G04320, AT4G04460, AT4G04650, AT4G04670, AT4G04730, AT4G04953, AT4G04972, AT4G05018, AT4G05060,
AT4G05170, AT4G05497, AT4G06490, AT4G07786, AT4G08039, AT4G08160, AT4G08170, AT4G08176, AT4G08450, AT4G08530, AT4G08730, AT4G08740, AT4G08990, AT4G09070, AT4G09090, AT4G09130, AT4G09160, AT4G09360, AT4G09462, AT4G09500, AT4G09640, AT4G09660, AT4G09880, AT4G09940, AT4G09950,
AT4G09965, AT4G09970, AT4G10030, AT4G10260, AT4G10390, AT4G10490, AT4G10507, AT4G10650, AT4G10740, AT4G10750, AT4G10890, AT4G10925, AT4G11120, AT4G11211, AT4G11270, AT4G11440, AT4G11450, AT4G11800, AT4G11950, AT4G11990, AT4G12090, AT4G12115, AT4G12140, AT4G12405, AT4G12450,
AT4G12690, AT4G12820, AT4G12825, AT4G12830, AT4G12840, AT4G12850, AT4G12890, AT4G12950, AT4G13030, AT4G13261, AT4G13266, AT4G13580, AT4G13590, AT4G13600, AT4G13690, AT4G13860, AT4G13990, AT4G14020, AT4G14060, AT4G14090, AT4G14096, AT4G14226, AT4G14250, AT4G14301, AT4G14320,
AT4G14342, AT4G14380, AT4G14403, AT4G14450, AT4G14480, AT4G14548, AT4G14615, AT4G14740, AT4G14820, AT4G15053, AT4G15061, AT4G15160, AT4G15420, AT4G15640, AT4G15650, AT4G15660, AT4G15670, AT4G15690, AT4G15700, AT4G15720, AT4G15830, AT4G15840, AT4G15990, AT4G16024, AT4G16050,
AT4G16080, AT4G16090, AT4G16140, AT4G16165, AT4G16447, AT4G16451, AT4G16695, AT4G16720, AT4G16748, AT4G16807, AT4G17085, AT4G17150, AT4G17180, AT4G17215, AT4G17240, AT4G17245, AT4G17360, AT4G17370, AT4G17565, AT4G17660, AT4G17720, AT4G17810, AT4G17900, AT4G17960, AT4G18110

Regulon: AT5G02460 binding targets
Family: C2C2dof
Product: Dof-type zinc finger DNA-binding family protein
GEO sample: GSM1925174
